Organism: Schizosaccharomyces pombe
Source: PomBase single-locus phenotype annotations

Genes whose perturbation gives this phenotype (1):
- rqh1: rad12-502 (amino_acid_mutation, Not assayed or wild type, Enzyme assay data) PMID:12724426; rqh1-K547A (amino_acid_mutation, Not assayed or wild type, Enzyme assay data) PMID:12724426; rqh1-K547R (amino_acid_mutation, Not assayed or wild type, Enzyme assay data) PMID:12724426

Phenotype: abolished 3'-5' DNA helicase activity
A molecular function phenotype in which an 3'-5' DNA helicase activity is absent.
Identifier: FYPO:0002101
Synonyms: 3'-5' DNA helicase activity abolished
Parent terms: is a abolished catalytic activity; is a abnormal 3'-5' DNA helicase activity
